Organism: Homo sapiens
Source: Enrichr library Rare Diseases AutoRIF ARCHS4 Predictions
Set type: genes associated with a disease
Resource: https://amp.pharm.mssm.edu/geneshot/

Genes (200):
MCM2, TACC3, SSRP1, MTHFD1, RCC2, DSCC1, LIG1, EXO1, SMC1A, MCM10, PRKDC, UHRF1, KIF23, TCF3, DEK, SMPD4, CSE1L, KHSRP, SRSF2, NOLC1, MACROH2A1, STIP1, MCM6, IMPDH2, TPX2,
CDK12, CDCA7L, USP1, GEMIN4, ESPL1, SMC4, AHCY, NCAPG, TOP2A, NUP205, PSMD3, CDC6, DKC1, GRB7, KIF2C, HNRNPM, PPM1G, PRC1, GCN1, CHTF18, NCAPD3, BUB1, MELK, H2AX, POLD1,
NCAPD2, PAICS, NDC1, PRPF8, PTBP1, HMGB2, NCAPH, ANLN, CKAP5, CAD, HASPIN, PLK1, TRRAP, SMC2, ZWINT, RCC1, PRPF19, CCNF, HDGF, NUP153, LRRC59, ASPM, CDC25A, HNRNPU, NCAPG2,
RRM2, PRMT1, UNG, U2AF2, TK1, FANCI, SF3B3, LMNB2, HUWE1, ILF3, TMPO, PPRC1, CHERP, MCM4, CCNB1, DNMT1, KIF11, SYNCRIP, CCT6A, MYBL2, MCM3, HNRNPF, HCFC1, EEF1G, E2F8,
HNRNPL, KIF22, MCM7, TTLL12, SNRPB, CDC20, AURKB, RPL29, BUB1B, XPO1, KPNB1, POLE, EIF3B, SNRPA, ARHGAP11A, RRM1, HNRNPAB, PA2G4, KIF15, NONO, CHAF1A, GANAB, ATAD2, LMNB1, NUP188,
LRPPRC, DHFR, CDK2, RACGAP1, FBL, DDX11, TYMS, DDX54, E2F1, HEATR1, SENP3, RAVER1, SHCBP1, TOPBP1, EIF4G1, RFWD3, TICRR, RAD21, PFAS, HNRNPA3, FOXM1, SRRT, ANAPC1, HNRNPD, RFC3,
SPAG5, DTL, CHD4, PPIA, MCM5, CBX2, FUS, TCF19, NPM3, PLK4, SRSF1, CENPU, CCT3, PRRC2A, KIF4A, SERBP1, CDCA7, INCENP, HNRNPUL1, WDR5, VARS1, PKMYT1, NUSAP1, CDCA2, PDCD11,
HSPD1, IPO5, PARP1, RRP1B, NSD2, NEMP1, KIFC1, MYB, LARP1, TFDP1, CEP55, SNRNP200, KIF20A, DHX9, IQGAP3, TRIM28, MDC1, MYBBP1A, RPA1, CDCA5, FEN1, HJURP, CNOT1, UBA2, CCNA2

Set: Phyllodes tumor of the prostate
